Organism: Homo sapiens
Source: Harmonizome dataset DisGeNET Gene-Disease Associations
Set type: disease
Association: gene-disease associations curated from genetic association studies
Measurement: genetic association by data aggregation from genome-wide association and other genetic association studies

Genes (10):
CD1D DNASE1L3 WAS HSP90AA1 MBL2 SCP2 MMP11 MPO PRTN3 CTLA4

Set: Small Vessel Vasculitis
A type of vasculitis (inflammation of blood vessel walls) that affects blood vessels that are smaller than arteries, i.e., arterioles, venules, and capilllaries. (Human Phenotype Ontology, HP_0011944)
Link: https://www.disgenet.org/browser/0/1/0/C4023113
